kyphomelic dysplasia, Itai-Ikegawa type
Xenopus laevis, Alliance of Genome Resources disease annotations

A bone development disease characterized by small thorax, bent long bones, short stature, and common facial dysmorphisms that has material basis in heterozygous mutation in the KIF5B gene on chromosome 10p11.

Identifier: DOID:0070799
Synonyms: KDII
Parent terms: is a autosomal dominant disease; is a bone development disease; is a Craniofacial Abnormalities
Evidence codes: IEA electronic annotation

Associated genes (2):
- kif5b.S (kinesin family member 5B S homeolog): implicated via orthology, IEA based on KIF5B (Hsa)
- kif5b.L (kinesin family member 5B L homeolog): implicated via orthology, IEA based on KIF5B (Hsa)
